BORCS8-MEF2B (BORCS8-MEF2B readthrough)
Homo sapiens, ChEA3 tissue library, colon

Content: genes co-expressed with the factor in samples of this tissue

Co-expressed genes (300):
MRPL43, PIN1, RP11-77K12.1, CHMP6, C19orf53, COPE, REEP4, F8A3, CDPF1, SNAPC2, POLR2I, RP11-20I23.3, COMMD7, NDUFA7, BOLA3, DDX49, BLOC1S4, AUP1, SLC29A3, CCDC159, GALT, MARCHF3, KXD1, ZNF706, NELFE,
ATAT1, GOLGA7, C14orf119, NOL7, CAAP1, LRRC24, PIK3R2, OXNAD1, MIF4GD, ABHD14B, NDUFB6, RBX1, AC104532.2, ZNF606, FLYWCH2, C1orf210, BBS1, SLC75A1, RABGGTA, DHX16, SNU13, PPDPF, GTF3C5, CYTH1, DR1,
PRSS3, GSS, STX5, YIPF2, ABCC11, RNF5, TRIP4, SLC35A4, MRPL34, ZNF691, BABAM1, BRK1, JOSD2, B3GAT3, PIP4K2C, DCAKD, SPATA2L, TRABD, AC241585.1, WASH3P, FARS2, CDK2AP2, RETREG3, SH3BGRL3, CARD19,
UBE2L5, PLPBP, PLPP6, ZNF576, RPP25L, EMC4, PCTP, FKBP2, TMEM143, COG1, PEX16, PEX14, GNG5, OTUB1, RP11-196G11.1, SPA17, RANBP3, COPS5, BIN3, HAUS7, RP11-80H5.5, AC011513.3, EIF2B1, DCAF6, CCL15-CCL14,
PFN1, DAD1, RP11-371E8.4, NDUFC2-KCTD14, OST4, TMEM134, DTNBP1, DNAJC15, FSAF1, DHRS4, TMSB4XP4, CH507-9B2.1, ABHD8, FOLR2, STK16, SGSM3, COA4, TMED5, LAMTOR1, ZNF232, DDX20, ZNF226, GARIN5A, ATP23, SNURF,
SUCLG1, NAA38, RP11-244H3.4, IFI35, CENPM, PSMD10, SQOR, OSGIN1, NPHP3-ACAD11, ANKMY1, ATP6AP1, TMEM230, SIRT7, C20orf96, MAP1LC3A, IGFLR1, NRF1, B3GNT8, MCEE, ECD, PRR15L, TMEM69, TBC1D31, NDUFB10, RP5-874C20.8,
RNF146, ATF1, RGS10, RP11-561C5.4, KGD4, ATP5MJ, LYPLA2, NDUFA3, WDR83OS, ST6GALNAC4, SYNJ2BP-COX16, C1orf52, SPSB3, ZNF687, ZBTB45, METAP1, TCHP, TPP1, PPP1R7, TBC1D10A, NDUFA12, RNF25, RP11-404P21.8, TTLL4, BFAR,
ETFRF1, CTC-487M23.8, ADGRF3, ISCA1, MFSD8, MAT2B, AIFM2, NUDT16L2P, CLPTM1, RP11-849H4.2, IQSEC2, ZFPL1, C8orf82, ARL6IP6, OGDH, SPRTN, CDK9, CUX1, CCR10, POMK, TAPBP, TMEM175, CPSF4, MRFAP1L1, PARP3,
INTS4, PEX11B, MTG1, TMEM98, C9orf152, XRCC1, CISD1, MRPL12, MKRN2OS, NAA16, CXCL14, MTLN, NDUFB4, ZNRF2, RAD23A, EXOSC5, DND1P1, RP11-26J3.4, AK8, CARINH, ADRM1, ZNF346, ZBTB17, SUPT3H, ZFP64,
GTF2E1, ZNF282, RPH3AL, UBQLN4, STARD5, DPY19L2P3, DPM2, OLFML3, TENT2, ATOH1, UBE2E2, ATP5PF, GATB, SNX8, SBDSP1, MIEN1, MPV17, LGALS3, RSBN1L, CARD16, TPST2, RP4-613B23.5, MSL2, MRPL2, TCN2,
AC004980.7, TMEM187, ATP6V0D1, FASLG, PAM16, ZNF767P, BRME1, USF1, ABHD13, MED16, STAM2, CDADC1, PDCL3, EXOSC3, JPT1, TOP3A, CAMTA1, C19orf67, DNAJC17, FKBP1B, DPM3, HCFC1R1, NDUFB11, LXN, BTD,
FLAD1, DHRS4L2, SRPRB, PRXL2B, SF3B5, DDX12P, GLOD5, RP11-497H16.7, ZFPM1, ELL, RP11-977G19.10, SPIB, METTL26, ZCCHC10, RPS28, C14orf93, EWSR1, NABP2, SOX30, C10orf95, RP11-255H23.2, RP11-302M6.4, UBASH3A, PIGF, ORC3
